Organism: Homo sapiens
Source: miEAA, GO Annotations indirect mature

microRNAs (2):
hsa-miR-26b-5p, hsa-miR-223-3p

microRNA set: regulation of positive thymic T cell selection (GO:1902232)
